microRNA set: NONHSAG019271
Species: Homo sapiens
Database: miEAA, NPInter mature

microRNAs (13):
hsa-miR-670-5p, hsa-miR-409-5p, hsa-miR-423-5p, hsa-miR-31-5p, hsa-miR-758-3p, hsa-miR-154-3p, hsa-miR-590-3p, hsa-miR-370-3p, hsa-miR-27b-3p, hsa-miR-223-3p, hsa-miR-493-5p, hsa-miR-382-5p, hsa-miR-21-3p
